microRNA: gga-miR-7474-5p
Species: Gallus gallus
Database: miRDB v6.0
Method: targets predicted by MirTarget, scored from 50 to 100; a score above 80 is most likely real

Predicted targets, score 80 to 90 (2):
- PICALML (phosphatidylinositol binding clathrin assembly protein like)
- CYTH3 (cytohesin 3)

Transcript models since retired from RefSeq, score 80 or more (1):
- XM_015295971
